iModulon: Uncharacterized-3 iModulon
Species: Pseudomonas aeruginosa PAO1
Database: iModulonDB, dataset precise364
Category: Uncharacterized
Method: independent component analysis of an RNA expression compendium
Expression variance explained: 0.71%

Member genes:
- spuA (PA0297): glutamine amidotransferase [Function unknown]
- ygdP (PA0336): RNA pyrophosphohydrolase [Replication, recombination and repair]
- rpoH (PA0376): RNA polymerase sigma factor RpoH [Transcription]
- pilG (PA0408): pilus biosynthesis/twitching motility protein PilG [Transcription]
- PA0529: hypothetical protein [Function unknown]
- PA0665: iron-sulfur cluster insertion protein ErpA [Energy production and conversion]
- coaB (PA0723): phage coat protein B
- PA0724: phage coat protein A
- PA0725: hypothetical protein [Function unknown]
- PA0726: hypothetical protein [Function unknown]
- PA0728: bacteriophage integrase [Replication, recombination and repair]
- algU (PA0762): RNA polymerase sigma factor AlgU [Transcription]
- mucA (PA0763): sigma factor AlgU negative regulator MucA [Signal transduction mechanisms]
- PA0833: hypothetical protein [Cell wall/membrane/envelope biogenesis]
- rsmA (PA0905): carbon storage regulator [Translation, ribosomal structure and biogenesis]
- PA1053: hypothetical protein [Cell wall/membrane/envelope biogenesis]
- fliC (PA1092): B-type flagellin [Cell motility]
- PA1095: B-type flagellar protein FliS [Cell motility]
- PA1112b: hypothetical protein
- PA1137: oxidoreductase [Energy production and conversion]
- PA1198: hypothetical protein [Cell wall/membrane/envelope biogenesis]
- PA1283: transcriptional regulator [Transcription]
- anr (PA1544): transcriptional regulator Anr [Transcription]
- PA1592: hypothetical protein
- PA1677: hypothetical protein [Secondary metabolites biosynthesis, transport, and catabolism]
- oprF (PA1777): outer membrane porin F [Cell wall/membrane/envelope biogenesis]
- lpdV (PA2250): branched-chain alpha-keto acid dehydrogenase complex dihydrolipoyl dehydrogenase [Energy production and conversion]
- catA (PA2507): catechol 1,2-dioxygenase [Secondary metabolites biosynthesis, transport, and catabolism]
- PA2562: hypothetical protein [Function unknown]
- PA2621: ATP-dependent Clp protease adapter protein Clp [Function unknown]
- icd (PA2623): isocitrate dehydrogenase [Energy production and conversion]
- PA2631: acetyltransferase [Function unknown]
- nuoA (PA2637): NADH-quinone oxidoreductase subunit A [Energy production and conversion]
- himA (PA2738): integration host factor subunit alpha [Transcription]
- rpmI (PA2742): 50S ribosomal protein L35 [Translation, ribosomal structure and biogenesis]
- infC (PA2743): translation initiation factor IF-3 [Translation, ribosomal structure and biogenesis]
- thrS (PA2744): threonine--tRNA ligase [Translation, ribosomal structure and biogenesis]
- PA2805: hypothetical protein [Function unknown]
- PA2974: hydrolase [Function unknown]
- PA3009: hypothetical protein
- PA3031: hypothetical protein [Function unknown]
- wbpM (PA3141): nucleotide sugar epimerase/dehydratase WbpM [Carbohydrate transport and metabolism]
- PA3205: hypothetical protein [Cell motility]
- PA3307: hypothetical protein
- PA3309: hypothetical protein [Signal transduction mechanisms]
- PA3349: chemotaxis protein [Cell motility]
- flgM (PA3351): protein FlgM [Transcription]
- PA3352: hypothetical protein [Cell motility]
- amrZ (PA3385): alginate and motility regulator Z [Function unknown]
- PA3413: hypothetical protein [Function unknown]
- PA3529: peroxidase [Post-translational modification, protein turnover,and chaperones]
- bfrB (PA3531): bacterioferritin [Inorganic ion transport and metabolism]
- PA3574a: copper chaperone CopZ [Inorganic ion transport and metabolism]
- PA3601: 50S ribosomal protein L31 type B [Translation, ribosomal structure and biogenesis]
- PA3732: hypothetical protein [Function unknown]
- PA3819: hypothetical protein [Function unknown]
- PA3920: metal transporting P-type ATPase [Inorganic ion transport and metabolism]
- oprG (PA4067): outer membrane protein OprG [Cell wall/membrane/envelope biogenesis]
- rplV (PA4258): 50S ribosomal protein L22 [Translation, ribosomal structure and biogenesis]
- PA4364: hypothetical protein [Function unknown]
- groES (PA4386): co-chaperonin GroES [Post-translational modification, protein turnover,and chaperones]
- PA4421: cell division protein MraZ [Transcription]
- PA4452: hypothetical protein [Signal transduction mechanisms]
- PA4463: hypothetical protein [Translation, ribosomal structure and biogenesis]
- clpB (PA4542): chaperone protein ClpB [Post-translational modification, protein turnover,and chaperones]
- PA4611: hypothetical protein [Function unknown]
- PA4739: hypothetical protein [Function unknown]
- secG (PA4747): preprotein translocase subunit SecG [Intracellular trafficking, secretion, and vesicular transport]
- ftsH (PA4751): cell division protein FtsH [Post-translational modification, protein turnover,and chaperones]
- PA4878: transcriptional regulator [Transcription]
- azu (PA4922): azurin [Energy production and conversion]
- PA4943: GTP-binding protein [Function unknown]
- hfq (PA4944): RNA-binding protein Hfq [Translation, ribosomal structure and biogenesis]
- miaA (PA4945): tRNA delta(2)-isopentenylpyrophosphate transferase [Nucleotide transport and metabolism]
- pilP (PA5041): type 4 fimbrial biogenesis protein PilP [Cell motility]
- pilO (PA5042): type 4 fimbrial biogenesis protein PilO [Cell motility]
- pilM (PA5044): type 4 fimbrial biogenesis protein PilM [Cell motility]
- arcB (PA5172): ornithine carbamoyltransferase [Amino acid transport and metabolism]
- hemB (PA5243): delta-aminolevulinic acid dehydratase [Coenzyme transport and metabolism]
- lppL (PA5276): lipopeptide LppL [Cell motility]
- glnK (PA5288): nitrogen regulatory protein P-II 2 [Transcription]
- PA5446: hypothetical protein [Function unknown]
- PA5494: hypothetical protein [Function unknown]
- PA5524: short-chain dehydrogenase [Lipid transport and metabolism]
- tonB1 (PA5531): transporter TonB [Intracellular trafficking, secretion, and vesicular transport]
